# PMC3627065 F6

Organism: Homo sapiens
Source: Enrichr library PFOCR Pathways 2023
Set type: genes read from a pathway figure of a published paper
Resource: https://pfocr.wikipathways.org/

Genes (9):
AMBRA1, ATG10, ATG12, ATG14, ATG3, ATG5, ATG7, BCL2, UVRAG

Study: PMC3627065
